# isolated growth hormone deficiency

Organism: Caenorhabditis elegans
Source: Alliance of Genome Resources disease annotations
Evidence codes: IEA electronic annotation

A hypopituitarism characterized by abnormally low levels, absence or impaired function of growth hormone in the absence of abnormalities in other pituitary hormones.

Associated genes (2):
- sox-2 (HMG box domain-containing protein;Transcription factor sox-2): implicated via orthology, IEA based on SOX3 (Hsa)
- dhrr-1 (G_PROTEIN_RECEP_F2_4 domain-containing protein): implicated via orthology, IEA based on GHRHR (Hsa)

Further genes annotated to more specific terms (1):
dna-2

Identifier: DOID:0060870
Synonyms: congenital IGHD; congenital isolated GH deficiency; congenital isolated growth hormone deficiency; familial isolated growth hormone deficiency; Growth Hormone Deficiency Dwarfism; Hypophysial Dwarf
Parent terms: is a Dwarfism; is a Endocrine Bone Diseases; is a hypopituitarism
Child terms with annotated genes: isolated growth hormone deficiency type IA (1); isolated growth hormone deficiency type IB (1)
